GOBP_NEGATIVE_REGULATION_OF_PROTEIN_CONTAINING_COMPLEX_DISASSEMBLY
Homo sapiens, MSigDB 2026.2.Hs, GO biological process

negative regulation of protein-containing complex disassembly

Exact source: GO:0043242

Members (72):
- ADD1 (adducin 1)
- ADD2 (adducin 2)
- ADD3 (adducin 3)
- APC (APC regulator of Wnt signaling pathway)
- APC2 (APC regulator of Wnt signaling pathway 2)
- ARHGEF2 (Rho/Rac guanine nucleotide exchange factor 2)
- ASB2 (ankyrin repeat and SOCS box containing 2)
- ATXN7 (ataxin 7)
- AVIL (advillin)
- BMERB1 (bMERB domain containing 1)
- CAMSAP2 (calmodulin regulated spectrin associated protein family member 2)
- CAPG (capping actin protein, gelsolin like)
- CAPZA1 (capping actin protein of muscle Z-line subunit alpha 1)
- CAPZA2 (capping actin protein of muscle Z-line subunit alpha 2)
- CAPZA3 (capping actin protein of muscle Z-line subunit alpha 3)
- CAPZB (capping actin protein of muscle Z-line subunit beta)
- CARMIL1 (capping protein regulator and myosin 1 linker 1)
- CARMIL2 (capping protein regulator and myosin 1 linker 2)
- CFL1 (cofilin 1)
- CIB1 (calcium and integrin binding 1)
- CKAP2 (cytoskeleton associated protein 2)
- CLASP1 (cytoplasmic linker associated protein 1)
- CLASP2 (cytoplasmic linker associated protein 2)
- CLEC16A (C-type lectin domain containing 16A)
- CRACD (capping protein inhibiting regulator of actin dynamics)
- EPS8 (EGFR pathway substrate 8, signaling adaptor)
- FGF13 (fibroblast growth factor 13)
- FLII (FLII actin remodeling protein)
- GAS2L1 (growth arrest specific 2 like 1)
- GAS2L2 (growth arrest specific 2 like 2)
- GSN (gelsolin)
- HDAC6 (histone deacetylase 6)
- HDGFL3 (HDGF like 3)
- IRAK3 (interleukin 1 receptor associated kinase 3)
- KATNB1 (katanin regulatory subunit B1)
- LIMA1 (LIM domain and actin binding 1)
- LMOD1 (leiomodin 1)
- LMOD2 (leiomodin 2)
- LMOD3 (leiomodin 3)
- MAP1B (microtubule associated protein 1B)
- MID1IP1 (MID1 interacting protein 1)
- MTPN (myotrophin)
- NAV3 (neuron navigator 3)
- PHF23 (PHD finger protein 23)
- PIK3CA (phosphatidylinositol-4,5-bisphosphate 3-kinase catalytic subunit alpha)
- PLEKHH2 (pleckstrin homology, MyTH4 and FERM domain containing H2)
- RDX (radixin)
- RUBCN (rubicon autophagy regulator)
- SCAF4 (SR-related CTD associated factor 4)
- SCAF8 (SR-related CTD associated factor 8)
- SCIN (scinderin)
- SLN (sarcolipin)
- SPEF1 (sperm flagellar and cilia associated 1)
- STMN2 (stathmin 2)
- SVIL (supervillin)
- SWAP70 (switching B cell complex subunit SWAP70)
- TAOK1 (TAO kinase 1)
- TMEM39A (transmembrane protein 39A)
- TMOD1 (tropomodulin 1)
- TMOD2 (tropomodulin 2)
- TMOD3 (tropomodulin 3)
- TMOD4 (tropomodulin 4)
- TPX2 (TPX2 microtubule nucleation factor)
- TRIM54 (tripartite motif containing 54)
- TRIOBP (TRIO and F-actin binding protein)
- TTBK2 (tau tubulin kinase 2)
- TWF1 (twinfilin actin binding protein 1)
- TWF2 (twinfilin actin binding protein 2)
- UBQLN4 (ubiquilin 4)
- VIL1 (villin 1)
- VILL (villin like)
- WASHC2C (WASH complex subunit 2C)
